Relations of Homo sapiens GSS in MSigDB transcription factor motif sets, through Pathway Commons

GSS has its expression controlled by FOXO4; GFI1; ITGAL; LEF1; MAZ; NRF1.